Organism: Mus musculus
Source: Mouse Genome Informatics, Mammalian Phenotype annotations of single-gene genotypes

Genes whose perturbation gives this phenotype (144):
- Slc7a10 (solute carrier family 7 (cationic amino acid transporter, y+ system), member 10): Slc7a10<tm1Dgen>/Slc7a10<tm1Dgen> PMID:16026768
- Plppr4 (phospholipid phosphatase related 4): Plppr4<tm1Roni>/Plppr4<tm1Roni> PMID:19766573
- Slitrk3 (SLIT and NTRK-like family, member 3): Slitrk3<tm1Jaru>/Slitrk3<tm1Jaru> PMID:22286174
- G6pc1 (glucose-6-phosphatase catalytic subunit 1): G6pc1<tm1Jyc>/G6pc1<tm1Jyc> PMID:8640227; G6pc1<tm2.2Jyc>/G6pc1<tm2.2Jyc> PMID:19548314
- Scn8a (sodium channel, voltage-gated, type VIII, alpha): Scn8a<em1Mm>/Scn8a<+> PMID:24288358
- Helt (helt bHLH transcription factor): Helt<tm1Wrst>/Helt<tm1Wrst> PMID:16968817
- Crebbp (CREB binding protein): Crebbp<Gt(U-San)112Imeg>/Crebbp<+> PMID:9949198
- Trim2 (tripartite motif-containing 2): Trim2<Gt(IRESBetageo)11Pgr>/Trim2<Gt(IRESBetageo)11Pgr> PMID:18687884
- Cstb (cystatin B): Cstb<tm1Rm>/Cstb<tm1Rm> PMID:12934064
- Kcna4 (potassium voltage-gated channel, shaker-related subfamily, member 4): Kcna4<tm1Lndn>/Kcna4<tm1Lndn> PMID:9547391
- Mecp2 (methyl CpG binding protein 2): Mecp2<tm1Hzo>/Y PMID:12160743; Mecp2<tm1.1Bird>/Y PMID:21068835; Mecp2<tm1.1Joez>/Y PMID:22119903; 2 more
- Arx (aristaless related homeobox): Arx<tm1.1Jno>/Y PMID:19587282; Arx<tm4Kki>/Y PMID:19605412; Arx<tm5Kki>/Y PMID:28602636
- Tbc1d24 (TBC1 domain family, member 24): Tbc1d24<em2Tbf>/Tbc1d24<em5Tbf> PMID:32987832
- Gabra1 (gamma-aminobutyric acid type A receptor subunit alpha 1): Gabra1<tm1.1Geh>/Gabra1<+> PMID:26054439; Gabra1<tm1.1Mjga>/Gabra1<+> PMID:26054439
- Gad2 (glutamic acid decarboxylase 2): Gad2<tm1Bae>/Gad2<tm1Bae> PMID:9391152; Gad2<tm1Oba>/Gad2<tm1Oba> PMID:10814732; Gad2<tm1Miya>/Gad2<tm1Miya> PMID:14676944; 1 more
- Atox1 (antioxidant 1 copper chaperone): Atox1<Gt(IRESBetageo)3Pgr>/Atox1<Gt(IRESBetageo)3Pgr> PMID:11391006
- Neto1 (neuropilin (NRP) and tolloid (TLL)-like 1): Neto1<tm1Mci>/Neto1<tm1Mci> PMID:19243221
- Aldh7a1 (aldehyde dehydrogenase family 7, member A1): Aldh7a1<tm1d(EUCOMM)Hmgu>/Aldh7a1<tm1d(EUCOMM)Hmgu> PMID:32969477
- Kcna1 (potassium voltage-gated channel, shaker-related subfamily, member 1): Kcna1<tm1Tem>/Kcna1<tm1Tem> PMID:9581771; Kcna1<mceph>/Kcna1<mceph> PMID:14686897; Kcna1<tm1Tem>/Kcna1<tm1Tem> PMID:24270080; 2 more
- Cacnb4 (calcium channel, voltage-dependent, beta 4 subunit): Cacnb4<lh>/Cacnb4<lh> PMID:1321503; Cacnb4<lh-2J>/Cacnb4<lh-2J>
- Gabbr2 (gamma-aminobutyric acid type B receptor subunit 2): Gabbr2<tm1Arca>/Gabbr2<tm1Arca> PMID:15451409
- Camsap1 (calmodulin regulated spectrin-associated protein 1): Camsap1<tm1Wem>/Camsap1<tm1Wem> PMID:32839317
- Snap25 (synaptosomal-associated protein 25): Snap25<tm1Bark>/Snap25<tm1Bark> PMID:19043548; Snap25<tm1.1Bark>/Snap25<tm1.1Bark> PMID:19043548
- Dgkd (diacylglycerol kinase, delta): Dgkd<Gt(RRT600)Byg>/Dgkd<Gt(RRT600)Byg> PMID:17357084
- Eml1 (echinoderm microtubule associated protein like 1): Eml1<heco>/Eml1<heco> PMID:18562329
- Scamp5 (secretory carrier membrane protein 5): Scamp5<tm1Smoc>/Scamp5<tm1Smoc> PMID:32020363
- Chrna4 (cholinergic receptor, nicotinic, alpha polypeptide 4): Chrna4<tm1Jbou>/Chrna4<+> PMID:17146052; Chrna4<tm1Jbou>/Chrna4<tm1Jbou> PMID:17146052; Chrna4<tm2Jbou>/Chrna4<+> PMID:17146052; 1 more
- Cd3e (CD3 antigen, epsilon polypeptide): Cd3e<m1Btlr>/Cd3e<m1Btlr>
- Slc10a4 (solute carrier family 10 (sodium/bile acid cotransporter family), member 4): Slc10a4<tm1Tigm>/Slc10a4<tm1Tigm> PMID:23022458
- Camk2a (calcium/calmodulin-dependent protein kinase II alpha): Camk2a<tm4Sva>/Camk2a<tm4Sva> PMID:12408851; Camk2a<tm5Sva>/Camk2a<tm5Sva> PMID:12408851
- Kcna2 (potassium voltage-gated channel, shaker-related subfamily, member 2): Kcna2<tm1Tem>/Kcna2<tm1Tem> PMID:17925011
- Otx1 (orthodenticle homeobox 1): Otx1<tm1Asim>/Otx1<tm1Asim> PMID:10068635
- Htt (huntingtin): Htt<tm6Mem>/Htt<tm8Mem> PMID:11709539
- Plp1 (proteolipid protein (myelin) 1): Plp1<jp-rsh>/Y PMID:12645075; Plp1<jp-4J>/Y PMID:9215879; Plp1<jp-msd>/Y PMID:5433413
- Myo9a (myosin IXa): Myo9a<em1Atuf>/Myo9a<em1Atuf> PMID:33412162
- Sox10 (SRY (sex determining region Y)-box 10): Sox10<gt>/Sox10<gt> PMID:25399070
- Kcnq2 (potassium voltage-gated channel, subfamily Q, member 2): Kcnq2<tm1.1Naas>/Kcnq2<tm1.1Naas> PMID:18483067
- Cdk5r1 (cyclin dependent kinase 5, regulatory subunit 1): Cdk5r1<tm1Lht>/Cdk5r1<tm1Lht> PMID:9010203
- Myo5a (myosin VA): Myo5a<d-15H>/Myo5a<d-15H>
- Sod2 (superoxide dismutase 2, mitochondrial): Sod2<tm1Cje>/Sod2<tm1Cje> PMID:11677043
- Pmp22 (peripheral myelin protein 22): Pmp22<Tr>/? PMID:6313869
- Zfp597 (zinc finger protein 597): Zfp597<tm1Hnawa>/Zfp597<+> PMID:19968752
- Cntnap2 (contactin associated protein-like 2): Cntnap2<tm1Pele>/Cntnap2<tm1Pele> PMID:21962519
- Tcf12 (transcription factor 12): Tcf12<tm2Zhu>/Tcf12<+> PMID:10958665
- Itpr1 (inositol 1,4,5-trisphosphate receptor 1): Itpr1<opt>/Itpr1<opt> PMID:8530061; Itpr1<tm1Tno>/Itpr1<tm1Tno> PMID:8538767
- Dst (dystonin): Dst<dt-33J>/Dst<dt-33J>
- Plcl1 (phospholipase C-like 1): Plcl1<tm1Mh>/Plcl1<tm1Mh> PMID:15464766
- Lgi1 (leucine-rich repeat LGI family, member 1): Lgi1<tm1Mafu>/Lgi1<tm1Mafu> PMID:20133599; Lgi1<tm1.1Ics>/Lgi1<tm1.1Ics> PMID:20659958
- Htra2 (HtrA serine peptidase 2): Htra2<mnd2>/Htra2<mnd2> PMID:9806835
- Pitpna (phosphatidylinositol transfer protein, alpha): Pitpna<tm1Vab>/Pitpna<tm1Vab> PMID:12788952; Pitpna<Gt(OST1152)Lex>/Pitpna<Gt(OST1152)Lex> PMID:12788952
- Gabbr1 (gamma-aminobutyric acid type B receptor subunit 1): Gabbr1<tm1Bet>/Gabbr1<tm1Bet> PMID:11498050
- Scn5a (sodium channel, voltage-gated, type V, alpha): Scn5a<tm1Clhh>/Scn5a<+> PMID:16403066
- Ache (acetylcholinesterase): Ache<tm4Pata>/Ache<tm4Pata> PMID:16289062
- Ndufs4 (NADH:ubiquinone oxidoreductase core subunit S4): Ndufs4<tm1.1Rpa>/Ndufs4<tm1.1Rpa> PMID:20534480
- Tpp1 (tripeptidyl peptidase I): Tpp1<tm1Dgen>/Tpp1<tm1Dgen>
- Nexmif (neurite extension and migration factor): Nexmif<tm1(KOMP)Wtsi>/Y PMID:31704787
- Dnm1 (dynamin 1): Dnm1<Ftfl>/Dnm1<tm1.2Frk> PMID:27363778; Dnm1<Ftfl>/Dnm1<tm2.2Frk> PMID:27363778; Dnm1<Ftfl>/Dnm1<+> PMID:27363778
- Slc1a3 (solute carrier family 1 (glial high affinity glutamate transporter), member 3): Slc1a3<tm1Kta>/Slc1a3<tm1Kta> PMID:10529447
- Hpdl (4-hydroxyphenylpyruvate dioxygenase-like): Hpdl<em1Jgg>/Hpdl<em1Jgg> PMID:33188300
- Ppt1 (palmitoyl-protein thioesterase 1): Ppt1<tm1Aj>/Ppt1<tm1Aj> PMID:15649713
- Atcay (ATCAY kinesin light chain interacting caytaxin): Atcay<ji>/Atcay<ji>
- Kcnq3 (potassium voltage-gated channel, subfamily Q, member 3): Kcnq3<tm1.1Naas>/Kcnq3<tm1.1Naas> PMID:18483067
- tsl: tsl/tsl
- C1qa (complement component 1, q subcomponent, alpha polypeptide): C1qa<tm1Mjw>/C1qa<tm1Mjw> PMID:20375278
- Adarb1 (adenosine deaminase, RNA-specific, B1): Adarb1<tm1Phs>/Adarb1<tm1Phs> PMID:10894545
- Celf4 (CUGBP, Elav-like family member 4): Celf4<Ff>/Celf4<+> PMID:17677002; Celf4<tm1.2Frk>/Celf4<tm1.2Frk> PMID:21745337
- Lpo (lactoperoxidase): Lpo<em1Zlu>/Lpo<em1Zlu> PMID:34127712
- Ap3m2 (adaptor-related protein complex 3, mu 2 subunit): Ap3m2<tm1Ohno>/Ap3m2<tm1Ohno> PMID:15492041
- Nrp2 (neuropilin 2): Nrp2<tm1.2Mom>/Nrp2<tm1.2Mom> PMID:18657176; Nrp2<tm1.2Mom>/Nrp2<+> PMID:18657176
- Scn1b (sodium channel, voltage-gated, type I, beta): Scn1b<tm1Isom>/Scn1b<tm1Isom> PMID:15102918; Scn1b<tm2.1Isom>/Scn1b<tm2.1Isom> PMID:17868089; Scn1b<tm1.1Bion>/Scn1b<tm1.1Bion> PMID:20628201
- Glra1 (glycine receptor, alpha 1 subunit): Glra1<nmf11>/Glra1<nmf11>; Glra1<tm1Rah>/Glra1<tm1Rah> PMID:12954867
- Vcp (valosin containing protein): Vcp<tm1Itl>/Vcp<+> PMID:20957154
- Col4a1 (collagen, type IV, alpha 1): Col4a1<deltaex40>/Col4a1<+> PMID:16598045
- Grm7 (glutamate receptor, metabotropic 7): Grm7<tm1Nak>/Grm7<tm1Nak> PMID:9920659
- Rai1 (retinoic acid induced 1): Rai1<tm1Jrl>/Rai1<tm1Jrl> PMID:17517686; Rai1<tm1Jrl>/Rai1<+> PMID:17517686
- Apc2 (APC regulator of WNT signaling pathway 2): Apc2<tm1Mno>/Apc2<tm1Mno> PMID:22573669
- Scn1a (sodium channel, voltage-gated, type I, alpha): Scn1a<tm1Wac>/Scn1a<tm1Wac> PMID:16921370; Scn1a<tm1Wac>/Scn1a<+> PMID:16921370; Scn1a<tm1Kzy>/Scn1a<+> PMID:17537961; 6 more
- Atp1a3 (ATPase, Na+/K+ transporting, alpha 3 polypeptide): Atp1a3<tm1Ute>/Atp1a3<+> PMID:25523819; Atp1a3<tm1Mika>/Atp1a3<+> PMID:30071271
- Hprt1 (hypoxanthine phosphoribosyltransferase 1): Hprt1<tm1Detl>/Hprt1<tm1Detl> PMID:9413985; Hprt1<tm1Detl>/Y PMID:9413985; Hprt1<tm2Detl>/Hprt1<tm2Detl> PMID:12812988; 5 more
- Sumf1 (sulfatase modifying factor 1): Sumf1<Gt(RST760)Byg>/Sumf1<Gt(RST760)Byg> PMID:17360554
- Gal (galanin and GMAP prepropeptide): Gal<tm1Wyn>/Gal<tm1Wyn> PMID:10934278
- Cdkl5 (cyclin dependent kinase like 5): Cdkl5<tm1.2Cogr>/Cdkl5<tm1.2Cogr> PMID:24838000; Cdkl5<tm1.2Cogr>/Y PMID:24838000
- Pura (purine rich element binding protein A): Pura<tm1Kkh>/Pura<tm1Kkh> PMID:12972605; Pura<tm1Kkh>/Pura<+> PMID:12972605
- S1pr2 (sphingosine-1-phosphate receptor 2): S1pr2<tm1Ajml>/S1pr2<tm1Ajml> PMID:11553273; S1pr2<tm1Ajml>/S1pr2<tm1Ajml> PMID:16945494; S1pr2<tm1Ytak>/S1pr2<tm1Ytak> PMID:20068174
- Slc37a4 (solute carrier family 37 (glucose-6-phosphate transporter), member 4): Slc37a4<tm1Jyc>/Slc37a4<tm1Jyc> PMID:12925567
- Mirc32: Mirc32<tm1.2Eno>/Mirc32<tm1.2Eno> PMID:19720868
- Gabrg2 (gamma-aminobutyric acid type A receptor, subunit gamma 2): Gabrg2<tm1.2Rmac>/Gabrg2<+> PMID:33582225
- Sv2a (synaptic vesicle glycoprotein 2a): Sv2a<tm1Baj>/Sv2a<tm1Baj> PMID:10611374; Sv2a<tm1Baj>/Sv2a<+> PMID:10611374; Sv2a<tm1Sud>/Sv2a<tm1Sud> PMID:10624962; 1 more
- Cdkn2a (cyclin dependent kinase inhibitor 2A): Cdkn2a<tm1Nesh>/Cdkn2a<tm1Nesh> PMID:14724566
- Slc9a1 (solute carrier family 9 (sodium/hydrogen exchanger), member 1): Slc9a1<swe>/Slc9a1<swe> PMID:9335342
- Impa1 (inositol (myo)-1(or 4)-monophosphatase 1): Impa1<Rgsc01846>/Impa1<Rgsc01846> PMID:24554717
- Sh3rf2 (SH3 domain containing ring finger 2): Sh3rf2<tm1Zhxu>/Sh3rf2<+> PMID:30540932
- Qki (quaking, KH domain containing RNA binding): Qki<e5>/Qki<e5> PMID:16245024; Qki<e5>/Qki<qk-kt1> PMID:16245024; Qki<e5>/Qki<qk-k2> PMID:16245024; 1 more
- Mir128-2 (microRNA 128-2): Mir128-2<tm1.2Ans>/Mir128-2<tm1.2Ans> PMID:24311694
- nur8: nur8/nur8 PMID:12955145
- Frrs1l (ferric-chelate reductase 1 like): Frrs1l<tm1b(EUCOMM)Hmgu>/Frrs1l<tm1b(EUCOMM)Hmgu> PMID:30692144
- Tyl (trembly-like): Tyl/Y
- Mir145a (microRNA 145a): Mir145a<tm1Eno>/Mir145a<tm1Eno> PMID:19720868
- Tmem151b (transmembrane protein 151B): Tmem151b<nmf389>/Tmem151b<nmf389>
- Dscam (DS cell adhesion molecule): Dscam<del17>/Dscam<del17> PMID:18216855
- Gria2 (glutamate receptor, ionotropic, AMPA2 (alpha 2)): Gria2<tm1Rsp>/Gria2<+> PMID:7502080; Gria2<tm2.1Rsp>/Gria2<+> PMID:10195181
- epf (epileptiform): epf/epf PMID:544688
- Col2a1 (collagen, type II, alpha 1): Col2a1<sedc>/Col2a1<sedc> PMID:12968670
- Stx1b (syntaxin 1B): Stx1b<tm1.1Sud>/Stx1b<tm1.1Sud> PMID:18703708
- Cln6 (ceroid-lipofuscinosis, neuronal 6): Cln6<nclf>/Cln6<nclf> PMID:9600738
- Elfn1 (leucine rich repeat and fibronectin type III, extracellular 1): Elfn1<tm1(KOMP)Vlcg>/Elfn1<tm1(KOMP)Vlcg> PMID:24312227
- Ty (trembly): Ty/Y
- Bckdk (branched chain ketoacid dehydrogenase kinase): Bckdk<Gt(VICT48)710Lex>/Bckdk<Gt(VICT48)710Lex> PMID:16875466
- Aspa (aspartoacylase): Aspa<nur7>/Aspa<nur7> PMID:18987190
- Fgf13 (fibroblast growth factor 13): Fgf13<tm1Jom>/Fgf13<+> PMID:26063919
- Atrn (attractin): Atrn<mg-3J>/Atrn<mg-3J> PMID:11444801
- Il6 (interleukin 6): Il6<tm1Kopf>/Il6<tm1Kopf> PMID:10861297
- psrt: psrt<1R>/psrt<1R> PMID:11792855; psrt<2R>/psrt<2R> PMID:11792855
- Arv1 (ARV1 homolog, fatty acid homeostasis modulator): Arv1<tm1.2Geno>/Arv1<tm1.2Geno> PMID:29491146
- Gabrb3 (GABRB3, gamma-aminobutyric acid type A receptor subunit beta 3): Gabrb3<tm1Geh>/Gabrb3<tm1Geh> PMID:9108119
- Tef (thyrotroph embryonic factor): Tef<tm1Schb>/Tef<tm1Schb> PMID:15175240
- Neurod1 (neurogenic differentiation 1): Neurod1<tm1Mjts>/Neurod1<tm1Mjts> PMID:10639171
- Atad1 (ATPase family, AAA domain containing 1): Atad1<tm1.1Vdaw>/Atad1<tm1.1Vdaw> PMID:21496646
- Trpm7 (transient receptor potential cation channel, subfamily M, member 7): Trpm7<tm1Agry>/Trpm7<+> PMID:21045827
- Dmtf1 (cyclin D binding myb like transcription factor 1): Dmtf1<tm1Cjs>/Dmtf1<tm1Cjs> PMID:10898794
- Nur37: Nur37/Nur37<+>
- Gan (giant axonal neuropathy): Gan<tm1Yany>/Gan<tm1Yany> PMID:16565160
- Cacna2d2 (calcium channel, voltage-dependent, alpha 2/delta subunit 2): Cacna2d2<ent>/Cacna2d2<ent> PMID:14660671; Cacna2d2<tm1Svi>/Cacna2d2<tm1Svi> PMID:15331424; Cacna2d2<du>/Cacna2d2<du> PMID:4111750; 1 more
- Cacna1a (calcium channel, voltage-dependent, P/Q type, alpha 1A subunit): Cacna1a<tg>/Cacna1a<tg> PMID:572084; Cacna1a<tm3Maag>/Cacna1a<tm3Maag> PMID:19104150; Cacna1a<tm1.2Sher>/Cacna1a<tm1.2Sher> PMID:21411672; 1 more
- Tinf2 (Terf1 (TRF1)-interacting nuclear factor 2): Tinf2<tm2.2Tdl>/Tinf2<+> PMID:24449270
- Clcn3 (chloride channel, voltage-sensitive 3): Clcn3<tm1Lamb>/Clcn3<tm1Lamb> PMID:12470859
- Mtmr9 (myotubularin related protein 9): Mtmr9<tm1Wum>/Mtmr9<+> PMID:22056831
- Prkab1 (protein kinase, AMP-activated, beta 1 non-catalytic subunit): Prkab1<Gt(RRR454)Byg>/Prkab1<Gt(RRR454)Byg> PMID:19217427
- Npas4 (neuronal PAS domain protein 4): Npas4<tm1Meg>/Npas4<tm1Meg> PMID:18815592
- Alpl (alkaline phosphatase, liver/bone/kidney): Alpl<tm1Sor>/Alpl<tm1Sor> PMID:7550313; Alpl<tm1Jlm>/Alpl<tm1Jlm> PMID:9056646
- Cln8 (CLN8 transmembrane ER and ERGIC protein): Cln8<mnd>/Cln8<mnd> PMID:9600738
- Ctsd (cathepsin D): Ctsd<tm1Cptr>/Ctsd<tm1Cptr> PMID:10995834
- Pdgfra (platelet derived growth factor receptor, alpha polypeptide): Pdgfra<tm6Sor>/Pdgfra<tm6Sor> PMID:11782318
- Psap (prosaposin): Psap<tm2Suz>/Psap<tm2Suz> PMID:11371512; Psap<tm1Suz>/Psap<tm1Suz> PMID:9678511
- Napb (N-ethylmaleimide sensitive fusion protein attachment protein beta): Napb<tm1Bros>/Napb<tm1Bros> PMID:21040848
- Sox1 (SRY (sex determining region Y)-box 1): Sox1<tm1Vep>/Sox1<tm1Vep> PMID:9512512; Sox1<tm2Vep>/Sox1<tm2Vep> PMID:15882093
- Ugt1a2 (UDP glucuronosyltransferase 1 family, polypeptide A2): Ugt1<tm1.1Afmu>/Ugt1<tm1.1Afmu> PMID:25062689
- Cntnap4 (contactin associated protein-like 4): Cntnap4<tm1Pele>/Cntnap4<tm1Pele> PMID:24870235
- Cers1 (ceramide synthase 1): Cers1<to>/Cers1<to> PMID:15248193
- Syn2 (synapsin II): Syn2<tm1Pggd>/Syn2<tm1Pggd> PMID:24009558
- Kcnt1 (potassium channel, subfamily T, member 1): Kcnt1<em8Frk>/Kcnt1<em8Frk> PMID:33113364; Kcnt1<em1Pqt>/Kcnt1<em1Pqt> PMID:36173683; Kcnt1<em1Lekk>/Kcnt1<+> PMID:32081855
- nerv: nerv/nerv PMID:16972005
- Kcnc2 (potassium voltage gated channel, Shaw-related subfamily, member 2): Kcnc2<tm1Rudy>/Kcnc2<tm1Rudy> PMID:11124984
- Sv2b (synaptic vesicle glycoprotein 2b): Sv2b<tm1Baj>/Sv2b<tm1Baj> PMID:11483953

Further genes annotated to more specific terms (235):
Acp2 Adam22 Adamts4 Adgrv1 Adora2b Adra2a Agpat1 Aifm1 Akap5 Akt3 Aldh5a1 Alg13 Amph Ank3 Ap3b2 Ap3d1 Apoe Arhgap32 Asnsd1 Atp6v1b2 Atp7a Atxn7 Avpr1b Baiap3 Bhlhe40
Bloc1s6 Bmi1 Braf Bsn Ca7 Cacna1g Cacng2 Chn1 Chrna5 Chrna7 Chrnb2 Chrnb4 Cit Ckb Clcn7 Cln3 Cnp Cnr1 Cntn2 Cntn5 Coq8a Cplx1 Crem cri Cyb5d1
Dbnl Dgke Dnmt3a Drd2 Dyrk1a Ecpas Eef1a2 Eef1d Efhc1 Eif2b4 Eif2b5 Elavl3 Elfn2 Elp1 Epm2a Faim2 Fcgr2b Fgf14 Fgf22 Fgf7 Fmr1 Fosb Fyn Fzd9 Gabrd
Gdi1 Gfap Gfra2 Glra3 Gnao1 Gnb1 Gng3 Gria3 Gria4 Grik2 Grik5 Grin1 Grin2a Grm5 Gsg1l hael Hcn2 Hcrtr1 Hdac4 Hexa Hexb Hnrnph2 Hnrnpu hpc Hrh2
Htr1a Htr2c Htr4 Htr7 Igsf9 Iqsec2 jb Jun Kcnab2 Kcnh3 Kcnip1 Kcnj11 Kcnj6 Kcnk2 Kcnmb4 Kdm1a Kif4 Klk8 L2hgdh Lamp5 Letm1 Lhx6 Loxl1 Lrrc4b Mag
Mapk10 Mapt Mbnl2 Mbp Mc2r Mcoln3 Msx2 Mt3 Myo3b n-TRtct5 Neu1 Neurod2 Nhlrc1 Nid1 Nmf31 nmf391 nmf88 Nos1 Nos2 Nos3 Npy Npy2r Nr4a3 Nrcam nur33
Oprd1 Otc Otud7a P2rx6 Pacsin1 Pah Panx1 Pcmt1 Pde8a Pdyn Phf6 Plaur Plcb1 Plppr5 Ppargc1a Ppp1r9b Prickle1 Prickle2 Prrt2 Ptgs2 Ptpro Rbfox3 Rgsc73 Rnd3 Rnf10
Rogdi Ryr2 Scg5 Scn2b Scn9a Senp2 Serpine2 Sez6 Sgce Shank3 sims Sipa1l1 Slc12a5 Slc12a6 Slc13a1 Slc17a5 Slc17a8 Slc18a3 Slc1a2 Slc25a12 Slc25a46 Slc2a1 Slc32a1 Slc4a10 Slc4a3
Slc6a11 Slc6a5 Slc7a8 Slc9a6 Snap91 Sox2 sps Sptbn2 St3gal4 Stam Sult4a1 Syn1 Syngap1 Synj1 Szt1 Szt2 Tal2 Tecta Thrb tmgc61 Tppp Trim3 Trpc5 Tubg1 Tyro3
Ube3a Unc13b Usf1 Usf2 Usp18 Wwox Xic Zbtb20 Zfp14 Zfp24

Phenotype: seizures
sudden and often acute manifestation of epileptic attack, sometimes convulsive
Identifier: MP:0002064
Parent terms: is a abnormal nervous system physiology; is a abnormal behavior
Child terms with annotated genes: convulsive seizures (163); nonconvulsive seizures (40); sporadic seizures (26); abnormal seizure response to inducing agent (204); febrile seizures (1)
